# MP:0002679 abnormal corpus luteum morphology

Organism: Mus musculus
Source: Enrichr library MGI Mammalian Phenotype 2017
Set type: genes associated with a phenotype

Genes (13):
- Cdkn1b (cyclin dependent kinase inhibitor 1B)
- Cga (glycoprotein hormones, alpha subunit)
- Fzd4 (frizzled class receptor 4)
- Gabrb1 (gamma-aminobutyric acid type A receptor subunit beta 1)
- Hpgd (hydroxyprostaglandin dehydrogenase 15 (NAD))
- Hsd17b1 (hydroxysteroid (17-beta) dehydrogenase 1)
- Irs2 (insulin receptor substrate 2)
- Magel2 (MAGE family member L2)
- Nr1h3 (nuclear receptor subfamily 1, group H, member 3)
- Nupr1 (nuclear protein transcription regulator 1)
- Ptgs1 (prostaglandin-endoperoxide synthase 1)
- Ptgs2 (prostaglandin-endoperoxide synthase 2)
- Ybx2 (Y box protein 2)
